Organism: Escherichia coli K-12 MG1655
Source: iModulonDB, dataset modulome
Method: independent component analysis of an RNA expression compendium
Expression variance explained: 0.12%

Member genes:
- asr (b1597): acid shock protein
- dmlA (b1800): D-malate/3-isopropylmalate dehydrogenase (decarboxylating) [Energy production and conversion]
- rlmA (b1822): 23S rRNA m(1)G745 methyltransferase [Translation, ribosomal structure and biogenesis]
- cspC (b1823): stress protein, member of the CspA family [Transcription]
- yobF (b1824): DUF2527 domain-containing protein YobF [Function unknown]
- yebO (b1825): uncharacterized protein YebO [Function unknown]
- mgrB (b1826): PhoQ kinase inhibitor [Function unknown]
- kdgR (b1827): DNA-binding transcriptional repressor KdgR [Transcription]
- htpX (b1829): zinc dependent endoprotease [Post-translational modification, protein turnover,and chaperones]
- prc (b1830): tail-specific protease [Cell wall/membrane/envelope biogenesis]
- proQ (b1831): RNA chaperone ProQ [Signal transduction mechanisms]
- msrC (b1832): free methionine-(R)-sulfoxide reductase [Signal transduction mechanisms]
- yebS (b1833): intermembrane transport protein YebS [Function unknown]
- yebT (b1834): intermembrane transport protein YebT [Secondary metabolites biosynthesis, transport, and catabolism]
- rsmF (b1835): 16S rRNA m(5)C1407 methyltransferase [Translation, ribosomal structure and biogenesis]
- yebV (b1836): protein YebV [Function unknown]
- yebW (b1837): protein YebW [Function unknown]
- yebY (b1839): DUF2511 domain-containing protein YebY [Function unknown]
- yebZ (b1840): putative inner membrane protein [Inorganic ion transport and metabolism]
- yobA (b1841): CopC domain-containing protein [Function unknown]
- holE (b1842): DNA polymerase III subunit theta [Replication, recombination and repair]
- yobB (b1843): putative carbon-nitrogen hydrolase family protein YobB [Function unknown]
- exoX (b1844): exonuclease X [Replication, recombination and repair]
- ptrB (b1845): oligopeptidase B [Amino acid transport and metabolism]
- yebE (b1846): conserved inner membrane protein YebE [Function unknown]
- yebF (b1847): secreted protein YebF [Function unknown]
- yebG (b1848): DNA damage-inducible protein YebG [Function unknown]
- purT (b1849): phosphoribosylglycinamide formyltransferase 2 [Nucleotide transport and metabolism]
- eda (b1850): KHG/KDPG aldolase [Carbohydrate transport and metabolism]
- zwf (b1852): NADP(+)-dependent glucose-6-phosphate dehydrogenase [Nucleotide transport and metabolism]
- yebK (b1853): DNA-binding transcriptional repressor YebK [Transcription]
- pykA (b1854): pyruvate kinase II [Nucleotide transport and metabolism]
- lpxM (b1855): myristoyl-acyl carrier protein-dependent acyltransferase [Cell wall/membrane/envelope biogenesis]
- mepM (b1856): peptidoglycan DD-endopeptidase MepM [Cell wall/membrane/envelope biogenesis]
- kduD (b2842): putative 2-keto-3-deoxy-D-gluconate dehydrogenase [Lipid transport and metabolism]
- kduI (b2843): 5-dehydro-4-deoxy-D-glucuronate isomerase [Carbohydrate transport and metabolism]
- kdgK (b3526): 2-dehydro-3-deoxygluconokinase [Carbohydrate transport and metabolism]
- kdgT (b3909): 2-dehydro-3-deoxy-D-gluconate:H(+) symporter [Intracellular trafficking, secretion, and vesicular transport]
- yobH (b4536): protein YobH [Function unknown]

iModulon: PAL 26 Del iModulon
Function: Unknown
Category: Unknown
